# GOBP_POSITIVE_REGULATION_OF_TRIGLYCERIDE_CATABOLIC_PROCESS

Organism: Mus musculus
Source: MSigDB 2026.2.Mm, GO biological process

positive regulation of triglyceride catabolic process

Members (10):
Apoa5, Daglb, Apoh, Ldlr, Fgf21, Pnpla2, Apoc2, Abhd5, Prkaca, Apoa4

Exact source: GO:0010898
